Phenotype: increased mitotic sister chromatid bridge formation during replication fork processing
Species: Schizosaccharomyces pombe
Database: PomBase single-locus phenotype annotations
Description: A cell phenotype in which one or more bridges consisting of unresolved intertwined sister chromatids form following replication fork arrest, and persist until mitotic anaphase. Bridges contain dsDNA and RPA-bound ssDNA, and may break, resulting in unequal sister chromatid segregation.
Identifier: FYPO:0006086
Parent terms: is a abnormal replication fork processing

Genes whose perturbation gives this phenotype (1):
- rad52 (DNA recombination mediator Rad52 (previously Rad22)): rad52delta (deletion, microscopy) PMID:28475874
